Organism: Homo sapiens
Source: GTRD 20.06 (part 1 of 3)
Method: at least one ChIP-seq meta-cluster of the factor in the promoter, -1000 to +100 bp from the transcription start site

Bound genes (7518):
A2M AAAS AACS AACSP1 AAMDC AARSD1 AASDH AASS ABCA10 ABCA15P ABCA17P ABCA3 ABCA4 ABCB1 ABCB8 ABCB9 ABCC1 ABCC11 ABCC3 ABCC4 ABCD2 ABCG2 ABHD12 ABHD13 ABHD16A
ABHD17B ABHD17C ABHD18 ABHD4 ABI1 ABI2 ABL1 ABLIM1 ABR ABRACL ABT1 ABTB3 AC002401.1 AC003102.1 AC003991.1 AC004053.1 AC004080.2 AC004217.1 AC004231.3 AC004233.3 AC004257.1 AC004594.1 AC004771.4 AC004803.1 AC004870.2
AC005005.3 AC005256.1 AC005280.1 AC005332.4 AC005342.1 AC005393.1 AC005486.1 AC005523.1 AC006159.2 AC006213.2 AC006238.1 AC006504.7 AC007272.1 AC007285.2 AC007375.3 AC007491.1 AC007493.2 AC007513.1 AC008060.2 AC008115.1 AC008115.3 AC008537.2 AC008572.1 AC008750.5 AC008764.5
AC008875.1 AC008966.2 AC008972.1 AC009061.1 AC009097.4 AC009120.4 AC009126.1 AC009127.1 AC009133.2 AC009166.1 AC009654.1 AC009686.1 AC010168.2 AC010205.1 AC010273.2 AC010300.1 AC010320.3 AC010327.5 AC010401.1 AC010445.1 AC010468.2 AC010542.2 AC010719.1 AC010735.2 AC010761.2
AC010761.6 AC011352.1 AC011466.3 AC011498.1 AC011509.1 AC011586.1 AC011773.1 AC011891.2 AC011939.3 AC012065.1 AC012368.1 AC012501.2 AC012508.2 AC012531.1 AC012555.2 AC012615.5 AC012645.2 AC013472.2 AC013480.1 AC015726.1 AC015802.5 AC015813.1 AC015813.4 AC015818.2 AC015845.2
AC015849.2 AC016737.2 AC016831.1 AC018521.7 AC018552.3 AC018730.1 AC018761.2 AC019080.5 AC020663.3 AC020922.4 AC020978.4 AC022098.4 AC022146.2 AC022148.1 AC022154.1 AC022182.1 AC022196.1 AC022509.3 AC022509.4 AC022784.3 AC023302.1 AC023389.1 AC025162.2 AC025423.1 AC025437.4
AC025437.5 AC025442.1 AC025754.1 AC026191.1 AC026316.2 AC026320.1 AC026367.2 AC026471.4 AC026620.1 AC027088.2 AC027338.2 AC027644.3 AC034226.1 AC048383.1 AC064807.3 AC067930.1 AC068058.1 AC068196.1 AC068205.2 AC068389.1 AC068389.2 AC068491.3 AC068672.1 AC068831.6 AC068880.2
AC068898.2 AC069148.1 AC073263.1 AC073321.1 AC073389.1 AC073508.3 AC073626.1 AC073896.4 AC074135.2 AC074286.1 AC074327.1 AC078909.1 AC079305.1 AC079313.2 AC079790.1 AC079907.1 AC080013.5 AC083799.1 AC083801.2 AC084125.1 AC084211.1 AC084346.1 AC087388.1 AC087749.2 AC090115.1
AC090206.1 AC090527.3 AC090539.1 AC090739.1 AC090948.2 AC091133.3 AC091271.1 AC091932.1 AC092078.1 AC092119.2 AC092468.1 AC092675.2 AC092849.2 AC092944.1 AC093249.2 AC093503.1 AC093503.2 AC093512.1 AC093916.1 AC096536.2 AC097358.2 AC097641.2 AC098850.2 AC099811.4 AC100778.2
AC100778.3 AC100791.2 AC100830.2 AC100872.2 AC103591.3 AC103702.1 AC103876.1 AC104389.5 AC104506.1 AC104564.4 AC104662.2 AC104695.4 AC104985.2 AC105105.4 AC106053.1 AC106791.2 AC107952.2 AC108142.1 AC108449.2 AC108516.1 AC108681.1 AC109597.2 AC110285.5 AC110760.1 AC112236.2
AC112503.2 AC113192.3 AC113347.4 AC113398.2 AC114271.1 AC114956.1 AC114956.3 AC115102.1 AC116021.1 AC116025.2 AC116667.1 AC116913.1 AC119677.1 AC124067.1 AC124067.4 AC125494.3 AC127002.2 AC127024.4 AC127459.1 AC130343.2 AC131235.3 AC131274.4 AC137735.1 AC138207.4 AC138956.2
AC139100.1 AC139493.2 AC142472.1 AC145285.3 AC211476.2 AC239799.1 AC243547.2 AC243571.2 AC245052.1 AC254633.1 ACAA2 ACACA ACACB ACADM ACADVL ACBD3 ACBD5 ACBD7 ACER3 ACIN1 ACLY ACO2 ACOT13 ACOT7 ACOT8
ACOX1 ACP2 ACSBG1 ACSBG2 ACSL3 ACSS2 ACTA2 ACTBL2 ACTN1 ACTN1-DT ACTN2 ACTN3 ACTR2 ACTR3C ACTR6 ACTRT3 ACVR1 ACVR2B-AS1 ACYP1 ACYP2 AD000671.3 ADAM10 ADAM15 ADAM28 ADAMTS1
ADAMTS19 ADAMTS3 ADAMTS6 ADAMTS7 ADAMTS9 ADAMTSL1 ADAP1 ADAR ADARB1 ADCK1 ADCY4 ADCY5 ADCYAP1 ADD1 ADD2 ADD3 ADGRA2 ADGRA3 ADGRB3 ADGRE5 ADGRF3 ADGRG1 ADGRG7 ADGRL1 ADGRL1-AS1
ADGRL2 ADGRV1 ADH1B ADH6 ADHFE1 ADI1 ADIPOR1 ADIPOR2 ADISSP ADNP ADNP2 ADORA1 ADPGK ADPGK-AS1 ADRM1 ADTRP AEBP2 AEN AF038458.2 AF127936.1 AF131215.7 AF213884.3 AF287957.1 AFAP1 AFDN
AFF1 AFF3 AFG1L AFP AGAP1 AGAP3 AGBL1-AS1 AGBL5 AGBL5-AS1 AGL AGO3 AGPAT1 AGPAT3 AGPAT4 AGPS AGPS-DT AHCYL2 AHDC1 AHI1 AIMP1 AIMP2 AJ003147.1 AJ003147.2 AJUBA AK2
AK5 AK6 AK7 AKAP1 AKAP10 AKAP13 AKAP19 AKAP3 AKAP5 AKAP8L AKAP9 AKIRIN2 AKNA AKR1A1 AKR1B1 AKR1E2 AKT1S1 AKT3 AL008635.1 AL008638.4 AL020997.2 AL021393.1 AL022067.1 AL022100.2 AL022323.4
AL023806.1 AL031274.1 AL031275.1 AL031665.2 AL031687.1 AL033381.2 AL033528.2 AL034374.1 AL035045.1 AL035420.1 AL035696.1 AL049775.3 AL050403.2 AL096799.1 AL118558.3 AL121672.1 AL121760.1 AL132801.1 AL132857.1 AL133268.3 AL133551.1 AL135746.1 AL136131.3 AL136298.1 AL136322.1
AL136985.2 AL137220.1 AL137802.2 AL137856.1 AL138733.2 AL138767.1 AL138831.2 AL138916.1 AL138962.1 AL138995.1 AL139286.2 AL139288.1 AL157373.2 AL160291.1 AL161421.1 AL161640.1 AL161669.1 AL161937.1 AL162311.3 AL162400.1 AL162430.2 AL162591.2 AL162742.1 AL353708.1 AL353708.3
AL353771.1 AL353780.1 AL353801.3 AL354892.1 AL354892.2 AL355490.2 AL357078.1 AL357140.2 AL357314.1 AL358335.2 AL358472.4 AL358933.1 AL359258.2 AL359636.1 AL359715.3 AL360012.1 AL360182.2 AL360268.1 AL365295.1 AL365436.2 AL390066.1 AL391834.2 AL392083.1 AL392172.1 AL445645.1
AL445647.1 AL449423.1 AL450468.2 AL512380.2 AL512791.1 AL513321.2 AL513324.1 AL583810.3 AL589765.1 AL589765.2 AL590133.1 AL592494.2 AL596094.1 AL627171.1 AL645608.1 AL645941.1 AL662791.1 AL662884.1 AL731577.2 AL732292.2 ALCAM ALDH1A2 ALDH1B1 ALDH3A1 ALDH3A2
ALDH6A1 ALDH7A1 ALDH7A1P2 ALDH9A1 ALDOA ALDOC ALG1 ALG11 ALG3 ALG5 ALKBH1 ALKBH2 ALKBH7 ALMS1 ALOX15 ALOX15P2 ALPK1 ALS2 AMD1 AMER1 AMIGO2 AMMECR1 AMMECR1L AMPD2 AMPD3
AMPH AMZ2 AMZ2P1 ANAPC13 ANAPC16 ANAPC7 ANGEL1 ANGEL2 ANGPT2 ANGPTL1 ANGPTL4 ANK1 ANK2 ANK3 ANKFY1 ANKHD1 ANKHD1-DT ANKHD1-EIF4EBP3 ANKIB1 ANKMY2 ANKRA2 ANKRD1 ANKRD11 ANKRD16 ANKRD17
ANKRD17-DT ANKRD23 ANKRD24 ANKRD28 ANKRD29 ANKRD31 ANKRD34A ANKRD37 ANKRD39 ANKRD40 ANKRD42 ANKRD42-DT ANKRD52 ANKRD66 ANKS4B ANO6 ANO7 ANP32A ANP32E ANTXR1 ANTXR2 ANXA11 ANXA2 ANXA2R ANXA4
ANXA7 AOPEP AOX2P AP000254.2 AP000355.1 AP000640.1 AP000769.2 AP000864.1 AP000893.2 AP000911.1 AP001160.3 AP001172.2 AP001372.1 AP001412.1 AP001619.1 AP001970.1 AP002478.2 AP003100.1 AP003119.3 AP003170.4 AP003354.2 AP005137.2 AP005329.3 AP005901.2 AP1G1
AP1S1 AP1S3 AP2A1 AP2B1 AP3B1 AP3S1P1 AP3S2 AP4B1 AP4S1 APBB2 APC APC2 APCDD1L APLF APLP1 APOBEC3F APOBEC3G APOL1 APOL2 APOL3 APOM APP APP-DT APPL1 APPL2
APTX AQP1 AQP4-AS1 AQP7 AQR ARAP1 ARAP3 ARB2A ARC ARF1 ARF3 ARF4 ARF5 ARFGEF2 ARFIP1 ARFRP1 ARG2 ARHGAP10 ARHGAP17 ARHGAP18 ARHGAP28 ARHGAP31 ARHGAP32 ARHGAP42-AS1 ARHGAP44
ARHGAP44-AS1 ARHGAP5 ARHGEF1 ARHGEF10L ARHGEF11 ARHGEF12 ARHGEF17 ARHGEF28 ARHGEF3 ARHGEF33 ARHGEF37 ARHGEF38 ARHGEF6 ARHGEF7 ARHGEF9 ARID1A ARID1B ARID2 ARID3A ARID4A ARID4B ARIH1 ARL1 ARL11 ARL14EP
ARL14EPL ARL15 ARL3 ARL5A ARL5B ARL6IP1 ARL6IP5 ARL6IP6 ARL8B ARMC6 ARMC9 ARMCX3 ARMCX4 ARMH1 ARMH2 ARMH3 ARMH4 ARNT ARPC2 ARPC4 ARPC4-TTLL3 ARPC5 ARPIN ARPIN-AP3S2 ARPP19
ARRDC2 ARRDC3 ARRDC3-AS1 ARRDC4 ART3 AS3MT ASAH1 ASAP1 ASAP3 ASB7 ASB8 ASCC1 ASCC2 ASF1A ASF1B ASGR1 ASH2L ASIC1 ASIC3 ASNS ASNSD1 ASPH ASPHD1 ASPHD2 ASPM
ASTE1 ASTN2 ATAD1 ATAD2 ATAD2B ATAD3B ATAD3C ATAD5 ATE1 ATF1 ATF2 ATF5 ATF6-DT ATF7 ATF7-NPFF ATF7IP ATF7IP2 ATG10 ATG16L1 ATG3 ATIC ATL1 ATL2 ATL3 ATMIN
ATOX1 ATP11B ATP11C ATP13A4 ATP1A1-AS1 ATP1A3 ATP1A4 ATP1B3 ATP23 ATP2B4 ATP2C1 ATP5F1A ATP5F1B ATP5F1D ATP5MC2 ATP5MJ ATP5PB ATP5PF ATP6V0A1 ATP6V0B ATP6V0CP3 ATP6V0D1 ATP6V1A ATP6V1B2 ATP6V1E1
ATP6V1F ATP6V1G1 ATP6V1G2 ATP6V1G2-DDX39B ATP6V1H ATP7B ATP8B4 ATP9A ATP9B ATPSCKMT ATXN2 ATXN2L ATXN7L1 AUNIP AURKA AURKB AURKC AUTS2 AVL9 AVPI1 AXDND1 AXIN2 AZI2 AZIN1 B2M
B3GAT2 B3GNT5 B3GNT8 B4GALT3 B4GALT4 B4GALT6 B4GAT1 B9D2 BABAM1 BACC1 BACH2 BAG2 BAG3 BAG4 BAG6 BAIAP2 BANF1 BARHL1 BASP1 BASP1-AS1 BATF3 BAX BAZ1A BAZ1A-AS1 BAZ2A
BAZ2B BBC3 BBOF1 BBS12 BBS4 BBX BCAN-AS2 BCAP29 BCAR1 BCAR3 BCAS2 BCAS3 BCDIN3D-AS1 BCL11A BCL2 BCL2L11 BCL2L12 BCL2L13 BCL7A BCL9 BCL9L BCO1 BCOR BCORL1 BDH1
BDKRB2 BDNF BDNF-AS BDP1 BECN1 BET1 BET1L BEX2 BICC1 BICD1 BICRA BICRA-AS2 BICRAL BID BIN1 BIN2P2 BIN3 BIRC2 BIRC6 BIVM BLCAP BLM BLMH BLOC1S6 BLTP2
BLTP3B-DT BLZF1 BMAL1 BMERB1 BMI1 BMP1 BMP4 BMPR1B BNC2-AS1 BNIP1 BNIP3L BOC BOD1L1 BOLA1 BORCS5 BPIFC BPNT1 BRAF BRCA1 BRD1 BRD2 BRD3OS BRD7 BRD8 BRF2
BRINP2 BRIP1 BRPF1 BRSK1 BRWD1 BRWD3 BSCL2 BST1 BTAF1 BTBD2 BTBD3 BTD BTG1 BTK BTN2A1 BTN2A2 BTN2A3P BTN3A1 BTN3A2 BTN3A3 BUB1 BUB1B BUD31 BX284668.6 BX323046.1
BYSL BZW2 C10orf67 C10orf95-AS1 C11orf58 C11orf71 C11orf91 C11orf96 C11orf98 C12orf57 C12orf76 C14orf119 C14orf93 C15orf40 C17orf75 C18orf32 C18orf54 C19orf12 C19orf25 C19orf33 C19orf38 C19orf47 C19orf48P C19orf73 C1D
C1GALT1C1 C1orf122 C1orf159 C1orf198 C1orf216 C1orf220 C1orf54 C1orf74 C1QBP C1QL1 C1QL3 C1QTNF1 C1QTNF6 C20orf202 C21orf91 C22orf46P C2CD2 C2CD2L C2CD3 C2CD5 C2orf42 C3orf52 C3orf86P C4BPB C4orf33
C4orf36 C5AR1 C5orf15 C5orf22 C5orf24 C5orf34 C5orf52 C6orf141 C6orf47 C6orf62 C7 C7orf25 C8orf34 C8orf44 C8orf76 C9orf72 C9orf78 C9orf85 CA13 CA5B CA5BP1 CA8 CAAP1 CAB39L CABLES1
CABP1 CACHD1 CACNA1A CACNB2 CACNG4 CACUL1 CACYBP CADM1 CALB1 CALD1 CALM2 CALM3 CALU CAMK1D CAMK2D CAMK2G CAMK2N1 CAMK4 CAMKK2 CAMKMT CAMLG CAND1 CAP1P2 CAP2 CAPN12
CAPN15 CAPN3 CAPRIN1 CAPRIN2 CAPS2 CAPSL CAPZA2 CARD10 CARD16 CARD8 CARD8-AS1 CARHSP1 CARM1 CARMIL1 CARNMT1 CARS2 CASC11 CASC2 CASC3 CASC9 CASD1 CASK CASP1 CASP10 CASP2
CASP4 CASP7 CASP8 CAST CASZ1 CATSPER2 CATSPER2P1 CATSPERG CAV1 CBFA2T2 CBLB CBLL1 CBR3-AS1 CBR4 CBX3 CBX3P10 CBX5 CBX8 CC2D2A CC2D2B CCAR1 CCDC102B CCDC106 CCDC107 CCDC110
CCDC112 CCDC121 CCDC122 CCDC127 CCDC138 CCDC148 CCDC159 CCDC167 CCDC169 CCDC169-SOHLH2 CCDC171 CCDC178 CCDC18 CCDC192 CCDC24 CCDC28A CCDC28B CCDC32 CCDC33 CCDC38 CCDC43 CCDC47 CCDC51 CCDC57 CCDC66
CCDC71L CCDC77 CCDC86 CCDC97 CCHCR1 CCL2 CCL25 CCL3 CCL4 CCN3 CCNB1 CCNB1IP1 CCNB2 CCNB3 CCND1 CCND3 CCNDBP1 CCNE2 CCNF CCNG1 CCNI CCNJL CCNL1 CCNT2 CCP110
CCPG1 CCR10 CCSAP CCT3 CCT4 CCT5 CCT6A CCT6B CCT6P1 CCT7 CCT8 CD164 CD177 CD27-AS1 CD274 CD2AP CD300LD CD300LG CD320 CD37 CD4 CD47 CD55 CD68 CD70
CD82 CD99 CDC123 CDC14A CDC16 CDC20 CDC20B CDC23 CDC25C CDC27 CDC37L1-DT CDC40 CDC42BPA CDC42EP5 CDC42P1 CDC42SE1 CDC50A CDC5L CDC73 CDCA2 CDCA3 CDCA7 CDCA7L CDH1 CDH10
CDH12 CDH13-AS2 CDH18 CDH23 CDH5 CDHR3 CDIN1 CDIP1 CDIPT CDIPTOSP CDK1 CDK12 CDK13 CDK17 CDK18 CDK2 CDK2AP1 CDK4 CDK5 CDK6 CDK6-AS1 CDK8 CDKL1 CDKL2 CDKL3
CDKN1B CDKN1C CDKN2A CDKN2AIP CDKN2B CDKN2B-AS1 CDKN2C CDKN2D CDV3 CEACAM19 CEACAMP10 CELF1 CELF3 CELF4 CENPA CENPE CENPF CENPK CENPQ CENPW CEP112 CEP135 CEP152 CEP170 CEP192P1
CEP250 CEP290 CEP295 CEP350 CEP41 CEP57L1 CEP63 CEP70 CEP78 CEP83 CEP85 CEP89 CEP95 CEP97 CEPT1 CER1 CEROX1 CERS2 CERS5 CERS6 CES3 CETN3 CFAP126 CFAP144 CFAP20
CFAP206 CFAP298 CFAP298-TCP10L CFAP418 CFAP43 CFAP44 CFAP46 CFAP58 CFAP58-DT CFAP61 CFAP95-DT CFAP96 CFB CFDP1 CFL1 CFL1P1 CFL2 CFLAR CFTR CGNL1 CHAC1 CHAMP1 CHCHD1 CHCHD2 CHCHD4
CHCHD5 CHCHD6 CHD1 CHD2 CHD3 CHD4 CHD8 CHD9 CHD9NB CHEK1 CHILL1 CHN1 CHN2 CHORDC1 CHP1 CHPT1 CHRDL2 CHRM2 CHRNA10 CHRNA7 CHST7 CHSY1 CHTOP CIAPIN1 CIC
CIDECP1 CIITA CILK1 CIPC CIRSR CISD1 CISD2 CISD3 CISH CISTR CIT CITED2 CKAP2 CKAP2-DT CKB CKLF CKLF-CMTM1 CKS1B CLASP1 CLBA1 CLCN3 CLCN7 CLDN10 CLDN23 CLDN7
CLEC16A CLEC20A CLHC1 CLIC1 CLIP1 CLK3 CLMN CLMP CLN3 CLN8-AS1 CLOCK CLPB CLPTM1 CLPX CLSTN1 CLSTN3 CLTA CLTC CLUL1 CLYBL CMAHP CMC2 CMC4 CMPK1 CMTM3
CMTR1 CMTR2 CNBD2 CNBP CNDP2 CNEP1R1 CNIH1 CNIH3 CNKSR2 CNKSR3 CNNM2 CNOT1 CNOT10 CNOT11 CNOT12 CNOT2 CNOT3 CNOT4 CNOT7 CNOT9 CNPY4 CNTD1 CNTLN CNTN1 CNTN2
CNTNAP1 CNTRL COA1 COA3 COA5 COA6 COA6-AS1 COASY COBLL1 COG2 COG3 COG4 COG5 COG6 COG7 COG8 COL14A1 COL15A1 COL17A1 COL1A1 COL21A1 COL25A1 COL4A5 COL4A6 COL7A1
COL8A1 COL9A3 COLQ COMMD1 COMMD3 COMMD3-BMI1 COMMD9 COPA COPB1 COPE COPS2 COPS5 COPS6 COPS7A COPS7B COPS9 COQ2 COQ3 COQ5 COQ6 COQ8A COQ8B COQ9 CORO1C COSMOC
COTL1 COX11 COX15 COX16 COX17 COX18 COX19 COX5A COX6B1 COX6CP7 COX7C COXFA4L2 CPA5 CPAP CPB2-AS1 CPD CPEB3 CPEB4 CPED1 CPLANE1 CPLX2 CPM CPNE4 CPNE7 CPNE8
CPOX CPS1 CPSF1P2 CPT1C CPVL CR2 CRACD CREB3 CREB3L1 CREB3L4 CREB5 CREBBP CREBZF CREM CRHR1 CRIM1 CRIPT CRISPLD1 CRKL CRLF1 CRLF2 CRTAP CRTC2 CRX CRYBG1
CRYBG2 CRYGN CRYGS CRYM CRYZL1 CSAD CSE1L-DT CSF1 CSF2RA CSGALNACT1 CSKMT CSMD2 CSNK1A1 CSNK1D CSNK1E CSNK1G1 CSNK1G3 CSNK2A1 CSNK2B CSPP1 CSRNP2 CSTF1 CSTF3 CSTF3-DT CT83
CTBP2 CTC1 CTDSPL CTDSPL2 CTIF CTNNA1 CTNND1 CTNND2 CTPS2 CTR9 CTSB CTSS CTTNBP2 CTXN2 CUEDC1 CUEDC2 CUL1 CUL3 CUL4B CUTA CUTC CUX1 CWC22 CWC25 CWF19L1
CXCL11 CXCL12 CXCL16 CYB561A3 CYB5B CYB5R4 CYCS CYFIP2 CYGB CYLD CYLD-AS1 CYP19A1 CYP1A1 CYP1B1-AS1 CYP2B6 CYP39A1 CYP3A51P CYP51A1-AS1 CYSLTR2 CYSTM1 CYTH1 CYTH2 D21S2088E DAB1 DACH1
DACT1 DACT3-AS1 DALRD3 DANCR DAP3 DAPK3 DARS1 DAXX DAZAP2 DBF4 DBH-AS1 DBN1 DBNDD1 DBNL DCAF11 DCAF12 DCAF16 DCAF17 DCAF5 DCAF6 DCAF7 DCAF8 DCAF8-DT DCAKD DCDC2
DCHS1 DCLK1 DCLRE1A DCLRE1B DCLRE1C DCP1A DCTD DCTN1 DCTN2 DCTN3 DCTN4 DDA1 DDHD2 DDIT3 DDR1 DDX17 DDX18 DDX18P1 DDX21 DDX25 DDX39A DDX39B DDX3X DDX41 DDX42
DDX49 DDX5 DDX50 DDX52 DDX55 DDX56 DDX59 DDX59-AS1 DDX60 DEDD DEDD2 DEF6 DENND1C DENND2B DENND2D DENND3 DENND3-AS1 DENND4A DENND4B DENND4C DENND5A DENND5B-AS1 DEPDC5 DERL1 DERL2
DERL3 DFFA DGCR8 DGKA DGKD DGKG DGKI DHFR2 DHRS1 DHRS13 DHRS3 DHRS7B DHX15 DHX16 DHX29 DHX30 DHX33 DHX40 DHX57 DHX58 DHX8 DIABLO DIAPH2 DICER1 DIDO1
DIMT1 DIO2 DIPK2A DIS3 DIS3L DIS3L2 DISC1 DIXDC1 DKK1 DKK2 DKKL1 DLC1 DLD DLEC1 DLEU2 DLG1 DLG1-AS1 DLG2 DLG3-AS1 DLG4 DLGAP1 DLGAP1-AS5 DLGAP4 DLGAP4-AS1 DLK2
DLL4 DLST DLX2 DLX3 DLX6 DMAP1 DMBT1L1 DMC1 DMKN DMRT3 DMRTA2 DMTF1 DMTF1-AS1 DMTN DMXL1 DMXL2 DNA2 DNAAF10 DNAAF19 DNAAF3 DNAAF5 DNAAF6 DNAH12 DNAH6 DNAI3
DNAI4 DNAJB11 DNAJB14 DNAJB4 DNAJB6 DNAJB9 DNAJC10 DNAJC19 DNAJC21 DNAJC25 DNAJC25-GNG10 DNAJC27 DNAJC27-AS1 DNAJC28 DNAJC6 DNAJC8 DNAJC9-AS1 DNAL1 DNASE1 DNASE1L3 DNHD1 DNM2 DNMT1 DNMT3A DNTTIP1
DNTTIP2 DOCK5 DOCK9 DOHH DOK4 DONSON DPAGT1 DPCD DPF1 DPP4 DPP8 DPPA3P6 DPPA5 DPY19L4 DPYSL2 DPYSL3 DRAM2 DRC3 DRC4 DRC7 DRC8 DRC9 DRG2 DROSHA DSE
DST DSTYK DTD1 DTL DTNA-AS1 DTNB DTX3 DUS3L DUSP10 DUSP14 DUSP16 DUSP19 DUSP2 DUSP22 DUSP4 DUSP6 DUT DUX4L28 DVL2 DXO DYNC1I2 DYNC2H1 DYNC2I2 DYRK1A DYRK2
DYRK3 DYRK3-AS1 DYRK4 DZIP1 DZIP1L DZIP3 E2F3 E2F5 E2F6 EAF2 EARS2 EBF1 EBLN3P EBP ECD ECE1 ECH1 ECHDC1 ECHDC2 ECM1 ECM2 ECPAS ECT2 EDARADD EDDM13
EDRF1-DT EEA1 EEF1A1 EEF1A1P23 EEF1B2 EEIG2 EFCAB13 EFCAB14 EFCAB7 EFEMP1 EFHB EFHC1 EFHD1 EFL1 EFNA1 EFNA4 EFNA4-EFNA3 EFNA5 EFNB1 EFTUD2 EGFR EGLN2 EGLN3 EGR2 EGR3
EHBP1 EHBP1-AS1 EHBP1L1 EHD2 EIF1 EIF1AD EIF2A EIF2AK1 EIF2AK3 EIF2AK3-DT EIF2AK4 EIF2B1 EIF2B5 EIF3A EIF3B EIF3E EIF3H EIF3L EIF3M EIF4A1 EIF4A2 EIF4A3 EIF4E2 EIF4EBP2 EIF4ENIF1
EIF4G2 EIF4H EIF5A EIF5B ELAVL2 ELF1 ELFN1 ELK4 ELL2 ELL3 ELMO1 ELMOD2 ELN ELOA-AS1 ELOF1 ELOVL1 ELOVL5 ELOVL6 ELP3 ELP4 EMB EMBP1 EMC1 EMC1-AS1 EMC3
EMC7 EMC9 EMD EMILIN2 EML2 EML4-AS1 EML6 EMP1 EMP2 EMP3 EMX1 ENAH ENC1 ENDOG ENDOU ENKUR ENO1 ENO2 ENO3 ENOPH1 ENOSF1 ENSA ENSG00000111850 ENSG00000115239 ENSG00000116957
ENSG00000119812 ENSG00000120709 ENSG00000133961 ENSG00000139323 ENSG00000140650 ENSG00000141858 ENSG00000145391 ENSG00000145979 ENSG00000151067 ENSG00000151327 ENSG00000151611 ENSG00000152926 ENSG00000156273 ENSG00000158747 ENSG00000159216 ENSG00000163156 ENSG00000166848 ENSG00000168852 ENSG00000169093 ENSG00000170647 ENSG00000171570 ENSG00000171714 ENSG00000174840 ENSG00000176124 ENSG00000176222
ENSG00000176912 ENSG00000177337 ENSG00000177738 ENSG00000177822 ENSG00000178458 ENSG00000179362 ENSG00000180385 ENSG00000181222 ENSG00000181227 ENSG00000182057 ENSG00000182621 ENSG00000183663 ENSG00000184220 ENSG00000185168 ENSG00000185960 ENSG00000186184 ENSG00000186854 ENSG00000187534 ENSG00000187812 ENSG00000188185 ENSG00000188280 ENSG00000188828 ENSG00000196096 ENSG00000196295 ENSG00000197099
ENSG00000197445 ENSG00000197536 ENSG00000197912 ENSG00000201533 ENSG00000203497 ENSG00000203761 ENSG00000203804 ENSG00000204071 ENSG00000204422 ENSG00000204709 ENSG00000204904 ENSG00000205414 ENSG00000205433 ENSG00000205534 ENSG00000212127 ENSG00000213063 ENSG00000213089 ENSG00000213122 ENSG00000213160 ENSG00000213204 ENSG00000213262 ENSG00000213486 ENSG00000214106 ENSG00000214826 ENSG00000215067
ENSG00000215154 ENSG00000215156 ENSG00000215158 ENSG00000215177 ENSG00000215296 ENSG00000215409 ENSG00000215483 ENSG00000216519 ENSG00000216621 ENSG00000216624 ENSG00000216775 ENSG00000217041 ENSG00000217897 ENSG00000219163 ENSG00000219993 ENSG00000220204 ENSG00000220505 ENSG00000221514 ENSG00000222174 ENSG00000222448 ENSG00000223429 ENSG00000223624 ENSG00000223745 ENSG00000223804 ENSG00000223984
ENSG00000224012 ENSG00000224032 ENSG00000224039 ENSG00000224078 ENSG00000224358 ENSG00000224467 ENSG00000224505 ENSG00000224647 ENSG00000224786 ENSG00000224858 ENSG00000225078 ENSG00000225136 ENSG00000225142 ENSG00000225371 ENSG00000225387 ENSG00000225416 ENSG00000225511 ENSG00000225513 ENSG00000225650 ENSG00000225727 ENSG00000225745 ENSG00000225760 ENSG00000225914 ENSG00000226212 ENSG00000226330
ENSG00000226355 ENSG00000226386 ENSG00000226465 ENSG00000226472 ENSG00000226499 ENSG00000226510 ENSG00000226520 ENSG00000226652 ENSG00000226683 ENSG00000226803 ENSG00000226864 ENSG00000227014 ENSG00000227036 ENSG00000227055 ENSG00000227110 ENSG00000227203 ENSG00000227245 ENSG00000227352 ENSG00000227383 ENSG00000227508 ENSG00000227532 ENSG00000227540 ENSG00000227803 ENSG00000227925 ENSG00000227946
ENSG00000228007 ENSG00000228065 ENSG00000228144 ENSG00000228161 ENSG00000228242 ENSG00000228265 ENSG00000228323 ENSG00000228393 ENSG00000228624 ENSG00000228667 ENSG00000228737 ENSG00000228791 ENSG00000228835 ENSG00000228962 ENSG00000229017 ENSG00000229046 ENSG00000229097 ENSG00000229127 ENSG00000229276 ENSG00000229291 ENSG00000229486 ENSG00000229539 ENSG00000229582 ENSG00000229666 ENSG00000229820
ENSG00000229944 ENSG00000229989 ENSG00000230021 ENSG00000230124 ENSG00000230185 ENSG00000230459 ENSG00000230530 ENSG00000230570 ENSG00000230832 ENSG00000231136 ENSG00000231170 ENSG00000231294 ENSG00000231529 ENSG00000231703 ENSG00000231802 ENSG00000231840 ENSG00000231856 ENSG00000231881 ENSG00000232022 ENSG00000232046 ENSG00000232065 ENSG00000232104 ENSG00000232162 ENSG00000232296 ENSG00000232412
ENSG00000232445 ENSG00000232874 ENSG00000232912 ENSG00000232994 ENSG00000233003 ENSG00000233203 ENSG00000233396 ENSG00000233509 ENSG00000233526 ENSG00000233528 ENSG00000233547 ENSG00000233594 ENSG00000233626 ENSG00000233639 ENSG00000233661 ENSG00000233672 ENSG00000233713 ENSG00000233730 ENSG00000233766 ENSG00000233825 ENSG00000233877 ENSG00000233937 ENSG00000233952 ENSG00000234026 ENSG00000234099
ENSG00000234142 ENSG00000234193 ENSG00000234695 ENSG00000234789 ENSG00000234928 ENSG00000235032 ENSG00000235289 ENSG00000235354 ENSG00000235371 ENSG00000235497 ENSG00000235616 ENSG00000235674 ENSG00000235911 ENSG00000236056 ENSG00000236105 ENSG00000236200 ENSG00000236257 ENSG00000236333 ENSG00000236480 ENSG00000236790 ENSG00000237021 ENSG00000237166 ENSG00000237234 ENSG00000237298 ENSG00000237373
ENSG00000237525 ENSG00000237854 ENSG00000237945 ENSG00000238042 ENSG00000238045 ENSG00000238199 ENSG00000239332 ENSG00000239523 ENSG00000239659 ENSG00000239828 ENSG00000239924 ENSG00000239941 ENSG00000240180 ENSG00000240524 ENSG00000240704 ENSG00000240790 ENSG00000240875 ENSG00000241098 ENSG00000241673 ENSG00000241754 ENSG00000242142 ENSG00000242152 ENSG00000242162 ENSG00000242759 ENSG00000243024
ENSG00000243491 ENSG00000243730 ENSG00000243832 ENSG00000243993 ENSG00000244153 ENSG00000244199 ENSG00000244211 ENSG00000244513 ENSG00000244619 ENSG00000244627 ENSG00000244649 ENSG00000245281 ENSG00000245322 ENSG00000245526 ENSG00000245750 ENSG00000245904 ENSG00000246323 ENSG00000246334 ENSG00000246627 ENSG00000246851 ENSG00000247199 ENSG00000247570 ENSG00000247993 ENSG00000248127 ENSG00000248128
ENSG00000248459 ENSG00000248587 ENSG00000248641 ENSG00000248693 ENSG00000248727 ENSG00000248740 ENSG00000249031 ENSG00000249055 ENSG00000249069 ENSG00000249152 ENSG00000249183 ENSG00000249352 ENSG00000249400 ENSG00000249433 ENSG00000249494 ENSG00000249572 ENSG00000249577 ENSG00000249593 ENSG00000249686 ENSG00000249721 ENSG00000249755 ENSG00000249776 ENSG00000250130 ENSG00000250222 ENSG00000250264
ENSG00000250299 ENSG00000250349 ENSG00000250350 ENSG00000250387 ENSG00000250508 ENSG00000250522 ENSG00000250619 ENSG00000250654 ENSG00000250850 ENSG00000251015 ENSG00000251131 ENSG00000251187 ENSG00000251445 ENSG00000251450 ENSG00000251453 ENSG00000251508 ENSG00000251521 ENSG00000251526 ENSG00000252139 ENSG00000252425 ENSG00000252868 ENSG00000253320 ENSG00000253383 ENSG00000253477 ENSG00000253552

Factor: PRDM1 (PR/SET domain 1)
